GO term: lysosomal membrane organization
Species: Bos taurus
Database: Gene Ontology annotations
Description: A process that is carried out at the cellular level which results in the assembly, arrangement of constituent parts, or disassembly of a lysosomal membrane. A lysosomal membrane is the lipid bilayer surrounding the lysosome and separating its contents from the cell cytoplasm.
Identifier: GO:0097212
Synonyms: lysosomal membrane organisation; lysosome membrane organization
Parent terms: is a membrane organization; part of lysosome organization
Child terms with annotated genes: multivesicular body-lysosome fusion (2)
Aspect: biological process
Evidence codes: IEA electronic annotation

Genes annotated directly (3):
- OSBPL9 (oxysterol binding protein like 9): involved in, IEA
- OSBPL10 (oxysterol binding protein like 10): involved in, IEA
- ATP10B (ATPase phospholipid transporting 10B (putative)): involved in, IEA

Further genes annotated to more specific terms (2):
RUFY4 CHMP3
